Cisplatin
Homo sapiens, miEAA, SM2miR mature

microRNAs (45):
hsa-miR-106a-5p hsa-miR-125b-5p hsa-miR-1268a hsa-miR-142-5p hsa-miR-16-5p hsa-miR-181a-5p hsa-miR-182-5p hsa-miR-185-5p hsa-miR-192-5p hsa-miR-199a-5p hsa-miR-204-5p hsa-miR-21-5p hsa-miR-23b-3p hsa-miR-27b-3p hsa-miR-30d-5p hsa-miR-3125 hsa-miR-320a-3p hsa-miR-325 hsa-miR-331-3p hsa-miR-340-5p hsa-miR-342-3p hsa-miR-34a-5p hsa-miR-380-5p hsa-miR-381-3p hsa-miR-3974
hsa-miR-411-3p hsa-miR-425-5p hsa-miR-449a hsa-miR-449b-3p hsa-miR-454-3p hsa-miR-4633-5p hsa-miR-4639-5p hsa-miR-4659b-5p hsa-miR-4668-5p hsa-miR-4727-3p hsa-miR-4745-5p hsa-miR-4767 hsa-miR-4768-5p hsa-miR-487b-3p hsa-miR-513a-3p hsa-miR-520e-3p hsa-miR-520f-3p hsa-miR-548d-5p hsa-miR-877-3p hsa-miR-98-5p
